Organism: Xenopus tropicalis
Source: Gene Ontology annotations
Aspect: biological process
Evidence codes: IEA electronic annotation

Genes annotated directly (1):
- erbb4 (erb-b2 receptor tyrosine kinase 4): acts upstream of or within, IEA

Further genes annotated to more specific terms (1):
- mad2l2 (mitotic arrest deficient 2 like 2)

GO term: positive regulation of phosphate metabolic process
Any process that activates or increases the frequency, rate or extent of the chemical reactions and pathways involving phosphates.
Identifier: GO:0045937
Synonyms: positive regulation of phosphate metabolism; up regulation of phosphate metabolic process; up-regulation of phosphate metabolic process; upregulation of phosphate metabolic process
Parent terms: is a positive regulation of metabolic process
Regulates: positively regulates phosphate-containing compound metabolic process
Child terms with annotated genes: positive regulation of phosphorylation (1)
